Allergic rhinitis perennial
Homo sapiens, miEAA, MNDR precursor

microRNAs (3):
- hsa-mir-7-1
- hsa-mir-7-2
- hsa-mir-7-3
